Set: positive regulation of platelet activation
Species: Homo sapiens
Database: Harmonizome dataset GO Biological Process Annotations 2023
Description: Any process that increases the rate or frequency of platelet activation. Platelet activation is a series of progressive, overlapping events triggered by exposure of the platelets to subendothelial tissue. (Gene Ontology, GO_0010572)
Link: http://amigo.geneontology.org/amigo/term/GO_0010572
Set type: biological process
Association: gene-biological process associations from curated gene annotations
Measurement: association by literature curation

Genes (10):
- PLEK (pleckstrin)
- JAK2 (Janus kinase 2)
- PLA2G4A (phospholipase A2 group IVA)
- GP1BB (glycoprotein Ib platelet subunit beta)
- GP9 (glycoprotein IX platelet)
- SELP (selectin P)
- FLNA (filamin A)
- GP5 (glycoprotein V platelet)
- GP1BA (glycoprotein Ib platelet subunit alpha)
- TLR4 (toll like receptor 4)
